Eulemur rubriventer: curated Gene Ontology annotations
Source: UniProt-GOA
Evidence codes: ISS sequence or structural similarity

mitochondrial inner membrane (cellular component, GO:0005743)
- MT-CYB (Cytochrome b): located in, ISS
- MT-ND4L (NADH-ubiquinone oxidoreductase chain 4L): located in, ISS

respiratory chain complex I (cellular component, GO:0045271)
- MT-ND4L: part of, ISS

NADH dehydrogenase (ubiquinone) activity (molecular function, GO:0008137)
- MT-ND4L: enables, ISS
